Organism: Homo sapiens
Source: Alliance of Genome Resources disease annotations
Evidence codes: IAGP association of genotype and phenotype

Associated genes (1):
- BCO1 (beta-carotene oxygenase 1): implicated, IAGP

Disease: carotenemia
An acquired metabolic disease that is characterized by yellow-orange skin pigmentation due to high levels of carotene in blood.
Identifier: DOID:9969
Synonyms: hypercarotinemia
Parent terms: is a acquired metabolic disease
